Organism: Schizosaccharomyces pombe
Source: Gene Ontology annotations
Aspect: molecular function
Evidence codes: EXP inferred from experiment; IBA biological aspect of ancestor; IDA direct assay; IMP mutant phenotype

Genes annotated directly (4):
- cch1 (calcium channel protein Cch1): enables, IMP PMID:21811607
- msy1 (MS ion channel protein 1): enables, IDA PMID:22910366; EXP (happens during cellular hypotonic response) PMID:40629316; IBA
- msy2 (MS ion channel protein 2): enables, EXP (happens during cellular hypotonic response) PMID:40629316; IBA
- pkd2 (plasma membrane TRP-like calcium ion channel Pkd2): enables, EXP (happens during mitotic cytokinesis; part of cellular hyperosmotic response; part of calcium ion import into cytosol) PMID:36200871

GO term: stretch-activated, monoatomic cation-selective, calcium channel activity
Enables the transmembrane transfer of a calcium ion by a channel that opens in response to a mechanical stress in the form of stretching.
Identifier: GO:0015275
Parent terms: is a calcium channel activity; is a mechanosensitive monoatomic cation channel activity
